abnormal pituitary diverticulum morphology
Mus musculus, Mouse Genome Informatics, Mammalian Phenotype annotations of single-gene genotypes

any structural anomaly of a tubular outgrowth of ectoderm from the stomodeum of the embryo; the outgrowth grows toward the infundibular process of the diencephalon, around which it forms a cup-like mass, giving rise to the pars distalis and pars juxtaneuralis of the hypophysis

Identifier: MP:0003817
Synonyms: abnormal craniopharyngeal duct morphology; abnormal hypophyseal pouch morphology; abnormal Rathke diverticulum morphology; abnormal Rathke's pocket morphology; abnormal Rathke's pouch morphology
Parent terms: is a abnormal adenohypophysis development
Child terms with annotated genes: absent Rathke's pouch (8); bifurcated Rathke's pouch (4); small Rathke's pouch (6); abnormal Rathke's pouch development (11); abnormal Rathke's pouch apoptosis (6); multiple persisting craniopharyngeal ducts (15)

Genes whose perturbation gives this phenotype (4):
- Foxc1 (forkhead box C1): Foxc1<ch>/Foxc1<ch> PMID:5500588
- Tle5 (TLE family member 5, transcriptional modulator): Tle5<tm1Grid>/Tle5<tm1Grid> PMID:12907761
- Fuz (fuzzy planar cell polarity protein): Fuz<Gt(OSTGST001398)Lex>/Fuz<Gt(OSTGST001398)Lex> PMID:21935430
- Wdr11 (WD repeat domain 11): Wdr11<Gt(Ayu21-KBW205)Imeg>/Wdr11<Gt(Ayu21-KBW205)Imeg> PMID:29263200

Further genes annotated to more specific terms (33):
- Actn4 (actinin alpha 4)
- Adamts3 (ADAM metallopeptidase with thrombospondin type 1 motif 3)
- am (amputated)
- Atp11a (ATPase, class VI, type 11A)
- Bmp4 (bone morphogenetic protein 4)
- Capza2 (capping actin protein of muscle Z-line subunit alpha 2)
- Chd7 (chromodomain helicase DNA binding protein 7)
- Cirsr (corepressor of RBPJ and splicing regulator)
- Cmip (c-Maf inducing protein)
- Coro1c (coronin, actin binding protein 1C)
- Dmxl2 (Dmx-like 2)
- Fgf10 (fibroblast growth factor 10)
- Fgfr2 (fibroblast growth factor receptor 2)
- H13 (histocompatibility 13)
- Hesx1 (homeobox gene expressed in ES cells)
- Hhex (hematopoietically expressed homeobox)
- Isl1 (ISL1 transcription factor, LIM/homeodomain)
- Lhx3 (LIM homeobox protein 3)
- Lhx4 (LIM homeobox protein 4)
- Nkx2-1 (NK2 homeobox 1)
- Nog (noggin)
- Npat (nuclear protein in the AT region)
- Pgap1 (post-GPI attachment to proteins 1)
- Pitx2 (paired-like homeodomain transcription factor 2)
- Rala (Ras like proto-oncogene A)
- Rpgrip1l (Rpgrip1-like)
- Slc20a2 (solute carrier family 20, member 2)
- Slc25a20 (solute carrier family 25 (mitochondrial carnitine/acylcarnitine translocase), member 20)
- Sox2 (SRY (sex determining region Y)-box 2)
- Sox3 (SRY (sex determining region Y)-box 3)
- Tcof1 (treacle ribosome biogenesis factor 1)
- Traf6 (TNF receptor-associated factor 6)
- Trappc9 (trafficking protein particle complex 9)
